Organism: Homo sapiens
Source: Enrichr library lncHUB lncRNA Co-Expression
Set type: genes whose expression correlates most with the named gene across public RNA-seq samples
Resource: https://amp.pharm.mssm.edu/lnchub/

Genes (100):
SETD2, MED13L, CREB1, RNF111, ARID1B, HELZ, RBM27, ASB14, SMG1, TSSK4, ZFP91-CNTF, RAPGEF6, TAOK1, DCAF1, ZNF805, ZNF573, ELF2, ROCK1, ZNF619, CTDSPL2, SOS2, APPL1, MORC3, DICER1, RFX7,
BIRC6, CEP350, ZBTB11, PHIP, PRDM10, ASH1L, PDS5A, PKD2L2, BDP1, USF3, STX17, ZNF800, ZNF654, ZMYM6, DENND6A, PBRM1, PDE12, USP24, ZFP91, TSNAX-DISC1, KIAA0586, SETX, LATS1, NIN, GAPVD1,
TMF1, CASP8AP2, TRAF6, SHPRH, USP8, CHD9, BPTF, HIPK1, ZNF81, ANKRD12, PIKFYVE, MFAP3, NPAT, ANKRD17, ATRX, VPS13B, ASXL2, SCAF11, DDX3X, MACF1, LTN1, TET2, RC3H2, ZNF852, TRAPPC11,
CSNK1G1, RIC1, POLK, FNIP1, ZNF236, CENPC, TMPPE, ARID2, MYCBP2, TASOR, SON, BOD1L1, PCNX1, OSBPL8, ZNF699, SPG11, TAF1L, DENND4C, ANKHD1, ERCC6L2, IREB2, SEC24B, RC3H1, DCP1A, TRIP12

Gene list: DENND6A-AS1
